Relations of Homo sapiens VMA21 in curated interaction databases, through Pathway Commons

VMA21 interacts with ABHD16A (IntAct/BioGRID) [PMID 32296183]; ADAM33 (BioGRID) [PMID 32296183]; AIFM1 (BioGRID) [PMID 20360068]; AKAP8 (BioGRID) [PMID 20360068]; AQP6 (IntAct/BioGRID) [PMID 32296183]; ARF5 (BioGRID) [PMID 33961781]; ARL6IP1 (IntAct/BioGRID) [PMID 32296183]; ATP10D (BioGRID) [PMID 33961781]; ATP13A1 (IntAct/BioGRID) [PMID 32296183]; ATP6AP2 (IntAct/BioGRID) [PMID 26186194, 28514442, 29127204, 33961781]; ATP6V0A1 (BioGRID) [PMID 33961781]; ATP6V0A2 (IntAct/BioGRID) [PMID 28514442, 33961781, 35271311]; ATP6V0A4 (BioGRID) [PMID 33961781]; ATP6V0B (IntAct/BioGRID) [PMID 32296183]; ATP6V0C (IntAct/BioGRID) [PMID 28514442, 33961781]; ATP6V0D1 (IntAct/BioGRID) [PMID 28514442, 33961781]; ATP6V0D2 (IntAct/BioGRID) [PMID 28514442, 33961781]; ATP6V0E1 (IntAct/BioGRID) [PMID 28514442, 33961781]; ATP6V1F (BioGRID) [PMID 35271311]; AURKB (BioGRID) [PMID 20360068]; BNIP1 (IntAct/BioGRID) [PMID 32296183]; C3AR1 (IntAct/BioGRID) [PMID 28514442, 33961781]; CA9 (BioGRID) [PMID 28692057]; CANX (BioGRID) [PMID 35271311]; CDCA8 (BioGRID) [PMID 20360068].
VMA21 interacts with CDIPT (IntAct/BioGRID) [PMID 32296183]; CEP152 (BioGRID) [PMID 26496610]; CERS3 (BioGRID) [PMID 33961781]; CFTR (IntAct) [PMID 36012204]; CLEC12B (IntAct/BioGRID) [PMID 32296183]; CLEC4A (BioGRID) [PMID 33961781]; CLEC4D (BioGRID) [PMID 34709727]; CMTM8 (BioGRID) [PMID 33961781]; COA7 (BioGRID) [PMID 22939629]; COL7A1 (BioGRID) [PMID 26496610]; CTNNA3 (IntAct/BioGRID) [PMID 28514442, 33961781]; DAGLA (IntAct/BioGRID) [PMID 32296183]; ECE1 (BioGRID) [PMID 22939629]; ECSCR (BioGRID) [PMID 33961781]; EDA (IntAct/BioGRID) [PMID 26186194, 28514442, 33961781]; EDEM1 (BioGRID) [PMID 33961781]; ELAVL1 (BioGRID) [PMID 19322201]; EMD (BioGRID) [PMID 20360068]; EVC2 (IntAct/BioGRID) [PMID 26638075]; FIS1 (BioGRID) [PMID 32877691]; FKBP8 (BioGRID) [PMID 32877691]; GJB6 (BioGRID) [PMID 33961781]; GLRB (BioGRID) [PMID 33961781]; GP5 (BioGRID) [PMID 33961781]; H2AC20 (BioGRID) [PMID 24034696].
VMA21 interacts with HLA-B (IntAct) [PMID 17353931]; HMOX2 (IntAct/BioGRID) [PMID 32296183]; HSD3B7 (BioGRID) [PMID 34079125]; IKBKE (IntAct) [PMID 17353931]; INCENP (BioGRID) [PMID 20360068, 26496610]; INSIG2 (IntAct/BioGRID) [PMID 32296183]; KAT7 (BioGRID) [PMID 26496610]; KDSR (BioGRID) [PMID 33961781]; KIAA2013 (IntAct/BioGRID) [PMID 28514442, 33961781]; LHFPL2 (BioGRID) [PMID 33961781]; LHFPL5 (IntAct/BioGRID) [PMID 32296183]; LIN28A (IntAct) [PMID 34816099]; LPAR1 (BioGRID) [PMID 33961781]; LRRFIP1 (BioGRID) [PMID 26496610]; LYPD6B (BioGRID) [PMID 32296183]; METTL9 (BioGRID) [PMID 33961781]; NINJ2 (IntAct/BioGRID) [PMID 32296183]; NIPAL3 (IntAct/BioGRID) [PMID 32296183]; NPTN (BioGRID) [PMID 22939629]; OR4D2 (BioGRID) [PMID 33961781]; ORMDL1 (IntAct/BioGRID) [PMID 32296183]; OSBPL1A (BioGRID) [PMID 26496610]; OTULINL (BioGRID) [PMID 31056421]; OXCT1 (BioGRID) [PMID 22939629]; PILRB (BioGRID) [PMID 33961781].
VMA21 interacts with PLAUR (BioGRID) [PMID 22939629]; PLIN3 (BioGRID) [PMID 22939629]; PLLP (IntAct/BioGRID) [PMID 32296183]; PRKAB1 (IntAct) [PMID 17353931]; PTPN1 (BioGRID) [PMID 32877691]; PTPN5 (BioGRID) [PMID 33961781]; RAB7A (BioGRID) [PMID 34432599]; RAC2 (BioGRID) [PMID 31871319]; RCN1 (BioGRID) [PMID 20360068]; RHOC (BioGRID) [PMID 31871319]; RHOG (BioGRID) [PMID 31871319]; RHOT2 (BioGRID) [PMID 32877691]; RMDN3 (BioGRID) [PMID 32877691]; RNF4 (BioGRID) [PMID 29180619]; RPN2 (BioGRID) [PMID 34079125]; RTP2 (IntAct/BioGRID) [PMID 32296183]; SCAF4 (BioGRID) [PMID 22939629]; SCD (IntAct/BioGRID) [PMID 32296183]; SELENBP1 (BioGRID) [PMID 22939629]; SEPTIN9 (BioGRID) [PMID 22939629]; SLC25A46 (IntAct/BioGRID) [PMID 32296183, 32877691]; SLC35E4 (IntAct/BioGRID) [PMID 32296183]; SLC43A3 (BioGRID) [PMID 33961781]; SMIM11 (BioGRID) [PMID 33961781]; SPTBN2 (BioGRID) [PMID 26496610].
VMA21 interacts with ST7 (BioGRID) [PMID 29395067]; TCIRG1 (BioGRID) [PMID 33961781]; TCTN2 (IntAct/BioGRID) [PMID 26638075]; TCTN3 (IntAct/BioGRID) [PMID 26638075]; TECR (IntAct/BioGRID) [PMID 32296183]; TGFBR1 (BioGRID) [PMID 15761153]; TGOLN2 (BioGRID) [PMID 35696571]; THSD7A (IntAct/BioGRID) [PMID 32296183]; TMED10 (BioGRID) [PMID 35271311]; TMEM107 (IntAct/BioGRID) [PMID 32296183]; TMEM17 (IntAct/BioGRID) [PMID 26638075]; TMEM185A (BioGRID) [PMID 33961781]; TMEM199 (IntAct/BioGRID) [PMID 28514442, 33961781]; TMEM216 (IntAct/BioGRID) [PMID 26638075]; TMEM60 (IntAct/BioGRID) [PMID 32296183]; TMEM67 (IntAct/BioGRID) [PMID 26638075]; TMEM9 (BioGRID) [PMID 22939629]; TMPRSS11B (BioGRID) [PMID 34709727]; TNFSF18 (BioGRID) [PMID 33961781]; UBE2D3 (BioGRID) [PMID 24034696]; VAMP2 (IntAct/BioGRID) [PMID 32296183]; VHL (IntAct) [PMID 17353931]; YIF1A (IntAct/BioGRID) [PMID 32296183]; YIPF1 (IntAct/BioGRID) [PMID 32296183]; ZFYVE21 (BioGRID) [PMID 26496610].